# Myasthenia Gravis, Generalized

Organism: Homo sapiens
Source: Harmonizome dataset DisGeNET Gene-Disease Associations
Set type: disease
Association: gene-disease associations curated from genetic association studies
Measurement: genetic association by data aggregation from genome-wide association and other genetic association studies

Genes (8):
- CFB (complement factor B)
- FAS (Fas cell surface death receptor)
- HLA-B (major histocompatibility complex, class I, B)
- HLA-DPB1 (major histocompatibility complex, class II, DP beta 1)
- MUSK (muscle associated receptor tyrosine kinase)
- PDCD1 (programmed cell death 1)
- POMC (proopiomelanocortin)
- TNFSF13B (TNF superfamily member 13b)

Link: https://www.disgenet.org/browser/0/1/0/C0751339
